Organism: Homo sapiens
Source: miEAA, miRTarBase mature

microRNAs (12):
hsa-miR-370-5p, hsa-miR-5007-3p, hsa-miR-6868-3p, hsa-miR-6759-3p, hsa-miR-433-3p, hsa-miR-4639-3p, hsa-miR-1236-3p, hsa-miR-335-5p, hsa-miR-335-3p, hsa-miR-7154-5p, hsa-miR-668-3p, hsa-miR-6794-3p

microRNA set: KLHL4
